Set: regulation of nodal signaling pathway
Species: Homo sapiens
Database: Harmonizome dataset GO Biological Process Annotations 2015
Description: Any process that modulates the frequency, rate or extent of nodal signaling pathway. (Gene Ontology, GO_1900107)
Link: http://amigo.geneontology.org/amigo/term/GO:1900107
Set type: biological process

Genes (7):
SMAD2, DACT1, SHH, DMRT1, DAND5, DACT2, NODAL
